Organism: Homo sapiens
Source: Gene Ontology annotations
Aspect: cellular component
Evidence codes: IDA direct assay; IEA electronic annotation; ISS sequence or structural similarity

Genes annotated directly (3):
- FSCN1 (fascin actin-bundling protein 1): located in, IDA PMID:20137952; IDA PMID:3525578; IDA PMID:9571235
- PROM2 (prominin 2): located in, ISS PMID:12514187
- SDC3 (syndecan 3): located in, ISS; IEA

GO term: microspike
A dynamic, actin-rich projection extending from the surface of a migrating animal cell.
Identifier: GO:0044393
Parent terms: is a plasma membrane bounded cell projection
